SCAPER (Homo sapiens): relations recorded in curated interaction databases

SCAPER interacts with APPL1 (IntAct/BioGRID) [PMID 25814554]; BACE2 (IntAct) [PMID 32814053]; BAG6 (IntAct) [PMID 32814053]; BMI1 (IntAct) [PMID 34316702]; BRPF3 (BioGRID) [PMID 31753913]; CALM1 (BioGRID) [PMID 15840729]; CALM2 (BioGRID) [PMID 15840729]; CALM3 (BioGRID) [PMID 15840729]; CAPRIN1 (BioGRID) [PMID 29395067]; CCAR1 (IntAct/BioGRID) [PMID 30021884]; CCNA2 (IntAct/BioGRID) [PMID 26186194, 26496610, 28514442, 33961781]; CCNF (BioGRID) [PMID 36114006]; CDK1 (BioGRID) [PMID 36736316]; CDK9 (BioGRID) [PMID 36736316]; CELSR3 (IntAct/HPRD) [PMID 12421765, 14681467]; CHAT (IntAct) [PMID 32814053]; CRYAA (IntAct) [PMID 32814053]; DICER1 (IntAct) [PMID 21858095]; DNAJB6 (IntAct) [PMID 32814053]; DNM2 (IntAct) [PMID 32814053]; DYNC1H1 (IntAct) [PMID 32814053]; FGFR3 (IntAct) [PMID 32814053]; FZR1 (BioGRID) [PMID 33306668]; GDAP1 (IntAct) [PMID 32814053]; GFAP (IntAct) [PMID 32814053].
SCAPER interacts with GIPC1 (IntAct) [PMID 32814053]; HECW2 (BioGRID) [PMID 24163370]; HMGN5 (BioGRID) [PMID 35271311]; HRAS (IntAct) [PMID 32814053]; HTT (IntAct) [PMID 32814053]; KLF11 (IntAct) [PMID 32814053]; KLK6 (IntAct) [PMID 32814053]; MEGF10 (IntAct/HPRD) [PMID 12421765, 14681467]; MZT1 (IntAct/BioGRID) [PMID 26496610]; NF2 (IntAct) [PMID 32814053]; NUP58 (IntAct) [PMID 32814053]; PIP (BioGRID) [PMID 33961781]; PLEKHA4 (BioGRID) [PMID 31091453]; PRNP (BioGRID) [PMID 36543142]; RPS20 (BioGRID) [PMID 34079125]; SERBP1 (BioGRID) [PMID 34079125]; SPRED1 (IntAct) [PMID 32814053]; TGOLN2 (BioGRID) [PMID 35696571]; TNIP2 (BioGRID) [PMID 27609421]; TOR1A (IntAct) [PMID 32814053]; TRIM66 (BioGRID) [PMID 31753913]; VIRMA (BioGRID) [PMID 29507755]; VRK3 (BioGRID) [PMID 28927264]; YTHDF3 (BioGRID) [PMID 29395067]; ZRANB1 (BioGRID) [PMID 35944360].